TG(20:4(5Z,8Z,11Z,14Z)/24:1(15Z)/22:5(4Z,7Z,10Z,13Z,16Z))
Homo sapiens, Harmonizome dataset HMDB Metabolites of Enzymes

Link: http://www.hmdb.ca/metabolites/HMDB54169
Set type: metabolite
Association: protein-metabolite associations by manual literature curation
Measurement: association by literature curation

Genes (34):
- APOA1 (apolipoprotein A1)
- APOA4 (apolipoprotein A4)
- APOA5 (apolipoprotein A5)
- APOB (apolipoprotein B)
- APOC3 (apolipoprotein C3)
- APOE (apolipoprotein E)
- CD36 (CD36 molecule (CD36 blood group))
- CEL (carboxyl ester lipase)
- CES1 (carboxylesterase 1)
- CETP (cholesteryl ester transfer protein)
- CPT1A (carnitine palmitoyltransferase 1A)
- CPT1B (carnitine palmitoyltransferase 1B)
- CPT2 (carnitine palmitoyltransferase 2)
- DGAT1 (diacylglycerol O-acyltransferase 1)
- DGAT2 (diacylglycerol O-acyltransferase 2)
- LIPA (lipase A, lysosomal acid type)
- LIPC (lipase C, hepatic type)
- LIPE (lipase E, hormone sensitive type)
- LIPF (lipase F, gastric type)
- LIPG (lipase G, endothelial type)
- LPL (lipoprotein lipase)
- MGLL (monoglyceride lipase)
- MOGAT1 (monoacylglycerol O-acyltransferase 1)
- MOGAT2 (monoacylglycerol O-acyltransferase 2)
- MOGAT3 (monoacylglycerol O-acyltransferase 3)
- MTTP (microsomal triglyceride transfer protein)
- P4HB (prolyl 4-hydroxylase subunit beta)
- PLB1 (phospholipase B1)
- PNLIP (pancreatic lipase)
- PNLIPRP1 (pancreatic lipase related protein 1)
- PNLIPRP2 (pancreatic lipase related protein 2 (gene/pseudogene))
- PNPLA3 (patatin like domain 3, 1-acylglycerol-3-phosphate O-acyltransferase)
- PNPLA4 (patatin like domain 4, phospholipase and triacylglycerol lipase)
- SLC27A1 (solute carrier family 27 member 1)
